hsa-miR-181a
Homo sapiens, Harmonizome dataset TargetScan Predicted Nonconserved microRNA Targets

Link: http://www.targetscan.org/cgi-bin/targetscan/vert_70/targetscan.cgi?mirg=hsa-miR-181a
Set type: microRNA
Association: target gene-microRNA associations predicted using nonconserved miRNA seed sequences
Measurement: association by computational motif search

Genes (436):
AHCTF1, PSRC1, MUC7, PRPF18, NSUN7, TNK1, HEATR3, NR3C1, PEX13, ADAM28, HRH1, OGFRL1, TMEM87B, ZNF844, TPRX1, GPRIN3, PARP11, ETFBKMT, RFC1, LEFTY2, TREML4, DYNC2H1, ZNF140, ZSCAN23, HDIP1,
DARS1, GANC, ZNF439, SLC38A11, THOC7, TMEM45A, TAF1A, LCTL, RAB3GAP1, KIAA0825, CPOX, BBS7, ZNF479, ANKUB1, POMC, IL25, SPP1, DCLK3, PRLR, PPP5D1P, ATF1, ZNF559, ZNF823, SPTLC1, AK9,
KLLN, TIA1, SYT16, DDX60L, DHX29, PCDHA1, NELFA, EMB, HYAL4, ARHGEF38, SS18L2, AKT3, ZNF14, CDKN3, OOSP2, SSB, TMEM242, MORC3, ACSM2B, UBE2D1, TET2, ZNF266, ZNF781, KCTD3, DIRAS3,
MICU3, NUDT19, IFNA4, KHDC1, DCN, ARL5B, GPR83, CD1E, OR51E2, SLC3A1, ITGA2, CHMP2B, G2E3, HAO1, SRI, HLTF, IFT57, RBIS, ZNF382, SLC22A15, RIOX2, SVIP, IFNA17, CFAP300, SULT1C2,
MRPS35, ASPH, CTNNA1, OXGR1, CDCA4, PTPN22, EYS, PRR27, DGKH, ZNF83, ACYP1, MELK, TNFSF11, ZNF229, PURG, STARD4, ZNF217, TECRL, TNFSF4, TAF5L, NDUFAF4, EXOC5, TMEM14A, TMEM87A, ZNF326,
HSD3B1, ZNF563, NLRP8, ZSWIM2, VBP1, TGFBRAP1, AASDHPPT, SAMD12, RAB3IP, GTF2H2, PLET1, MS4A1, LIG4, CEP120, LPCAT2, ZFP91, H2AZ2, BANK1, FHAD1, BOLL, FKBP1A, ZNF700, BAG2, ZNF626, SAMD9L,
BCLAF3, SLC22A3, MDH1B, DNAH8, PNRC2, CCDC25, COXFA4L3, ZNF124, PRH2, IL2, BCHE, PAK6-AS1, FAS, DDX3Y, IFT81, ZFAND4, NOTCH4, VCY, EFS, GSTCD, DPPA3, ZNF441, VPS13A, CDKN2AIP, DISC1,
SYNE1, ZNF780B, AGT, BBIP1, VCY1B, C1orf50, ZNF594, ARAP2, FPR3, PSMC2, CD48, PET117, TAS2R20, WASHC5, C11orf87, ZNF181, ZNF850, MRPL13, KMO, AIRIM, YPEL1, ZNF283, RPAP2, ZNF510, TMEM131,
ZNF799, PSG11, XPNPEP3, PER3, SLC25A32, CCDC144NL, ZNF277, MAGEA4, CREB3, MYH15, CALCRL, ASAH2, TSPAN8, DNAJB14, ZMYM1, PPP1R3C, TTF1, NANP, ZNF443, NEK2, LAMA1, MATN3, IPO7, RUFY2, KRABD4,
PHF20L1, VCAM1, BMP2K, TNFAIP6, TOM1L1, MIA2, THUMPD3, TMEM26, IL1RAP, INPP4B, TGFBI, FBXO5, ZBTB2, TCERG1, IL22RA2, DMGDH, SLC5A8, PSG5, PSG9, SLC5A9, OSBPL2, ZNF44, GTF2H2C, C19orf12, ANKEF1,
INPP4A, TMEM123, COQ2, LTV1, MTARC2, CEP41, CCDC88C, RNF115, GTSE1, CAPRIN1, PROM2, TADA1, MRPS16, MTAP, GOLGA6L10, SEMA3C, GJB6, FRMD7, CLEC3A, VCX3B, STEAP4, DPY19L1, MAP2K4, CYB561D1, PSG3,
CFAP47, VCX, MFSD8, PABPC5, SH2D4A, RGPD1, RASSF6, CARF, AFG1L, MTMR1, VCX3A, CFAP161, VCX2, TMEM33, ZNF780A, NRAS, SUCLG2, ZNF677, PLG, AKAP4, PCNX4, MTX2, ABHD13, SPOCK1, PSPC1,
FAM3B, LAMP2, ONECUT2, CD302, GOLGA8A, EREG, BRAP, GOLGA8B, PLSCR5, B3GALT1, LY75-CD302, OCIAD1, LAS1L, DDX52, GOLGA6L9, GPATCH11, SCOC, ACP1, C12orf56, DLGAP1, WDR33, CCDC14, CLDN8, CDS1, PPP2R5C,
ITPR2, CADPS2, ST6GALNAC3, WDR36, CLDN10, CCT8L2, ZNF575, AASS, GP5, PLA2G4A, CNTNAP4, CLVS1, FRMD8, KRTAP4-5, PGPEP1L, ALG10, CNOT4, ZNF454, COIL, GALNT3, PLXNC1, SORD, SLC35G2, HSF2, RFC3,
PUDP, MED20, EXOC2, HOXD3, LRRFIP1, GTPBP3, ABCA13, TP63, KDELR3, ZNF674, USO1, SEC16B, STX7, USH2A, REPS2, CCAR1, ZNF268, DCLK1, PCNP, ZNF440, GIMAP1, ACMSD, IRF8, CNTNAP3, SELENOT,
SLC4A8, CD46, FUCA1, HK2, SNX5, SMIM18, PTPDC1, SPATS2L, SMLR1, POLR1F, DEK, LANCL2, IMPG1, PDE5A, PF4V1, FAM47B, NTS, KL, ACAD8, LEPR, PCID2, TMPRSS11BNL, DSE, WIF1, IFT74,
TSPYL4, ERMAP, CYP11B1, PRR20B, TUBAL3, SYNRG, OTUD1, CETN3, PAM, TRDMT1, NEMP1, ZXDC, STXBP5, MLLT10, PRR20E, PRR20D, PRR20C, PRR20A, TBC1D32, DHRS9, CALHM4, CAMK2D, ASTN1, RRP15, PAXBP1,
CSF2RB, C5orf47, TAP2, TFRC, GLDN, PCGF3, PRSS16, MTUS1, OSBPL3, PDZD11, NCR2
